Disease: Metaplasia
Species: Mus musculus
Database: Rat Genome Database disease ontology annotations
Description: A condition in which there is a change of one adult cell type to another similar adult cell type.
Identifier: DOID:9000156
Parent terms: is a Pathologic Processes
Child terms with annotated genes: Neovascularization, Pathologic (76)
Evidence codes: IEP expression pattern; ISO sequence orthology

Genes annotated directly (13):
- Axin2 (axin 2): IEP PMID:16488995
- Bcl2 (B cell leukemia/lymphoma 2): ISO from CTD PMID:12704018
- Ca9 (carbonic anhydrase 9): ISO PMID:17429140
- Ctnnb1 (catenin beta 1): exacerbates, ISO PMID:19369517
- Egf (epidermal growth factor): ISO from CTD PMID:26390243
- Gata3 (GATA binding protein 3): ISO from CTD PMID:27315767
- Il13 (interleukin 13): ISO from CTD PMID:21203431
- Kcnq1 (potassium voltage-gated channel, subfamily Q, member 1): ISO PMID:18587108
- Muc5ac (mucin 5, subtypes A and C, tracheobronchial/gastric): ISO PMID:12612884
- Nod2 (nucleotide-binding oligomerization domain containing 2): ISO PMID:20230816
- Pdx1 (pancreatic and duodenal homeobox 1): ISO PMID:17003479
- Rag2 (recombination activating gene 2): ISO from CTD PMID:27315767
- Tff3 (trefoil factor 3, intestinal): ISO PMID:12612884

Further genes annotated to more specific terms (76):
- Eln (elastin)
- Cx3cr1 (C-X3-C motif chemokine receptor 1)
- Lep (leptin)
- Nrl (neural retina leucine zipper gene)
- Jam3 (junction adhesion molecule 3)
- Il17a (interleukin 17A)
- Tyr (tyrosinase)
- Vegfb (vascular endothelial growth factor B)
- Serpinf1 (serine (or cysteine) peptidase inhibitor, clade F, member 1)
- Il10 (interleukin 10)
- Cth (cystathionine gamma lyase)
- Ccr3 (C-C motif chemokine receptor 3)
- Tnfaip6 (tumor necrosis factor alpha induced protein 6)
- Ndp (Norrie disease (pseudoglioma) (human))
- Il6 (interleukin 6)
- Mmp13 (matrix metallopeptidase 13)
- Fgf2 (fibroblast growth factor 2)
- Hc (hemolytic complement)
- Agtr1a (angiotensin II receptor, type 1a)
- Pecam1 (platelet/endothelial cell adhesion molecule 1)
- Ccr5 (C-C motif chemokine receptor 5)
- Tnfsf10 (tumor necrosis factor (ligand) superfamily, member 10)
- H2-M2 (histocompatibility 2, M region locus 2)
- Ikbkb (inhibitor of kappaB kinase beta)
- F7 (coagulation factor VII)
- Il1b (interleukin 1 beta)
- Il18 (interleukin 18)
- Il1rn (interleukin 1 receptor antagonist)
- Spp1 (secreted phosphoprotein 1)
- Il2 (interleukin 2)
- Dll4 (delta like canonical Notch ligand 4)
- Htra1 (HtrA serine peptidase 1)
- Cfb (complement factor B)
- Gli1 (GLI-Kruppel family member GLI1)
- H2-Q4 (histocompatibility 2, Q region locus 4)
- Mmp2 (matrix metallopeptidase 2)
- Bmi1 (Bmi1 proto-oncogene, polycomb ring finger)
- Kdr (kinase insert domain protein receptor)
- Mmp9 (matrix metallopeptidase 9)
- Crp (C-reactive protein, pentraxin-related)
- Epha2 (Eph receptor A2)
- Serpine1 (serine (or cysteine) peptidase inhibitor, clade E, member 1)
- Cd36 (CD36 molecule)
- Clu (clusterin)
- Itgav (integrin alpha V)
- Ddr2 (discoidin domain receptor family, member 2)
- Nf1 (neurofibromin 1)
- Muc4 (mucin 4)
- Stat3 (signal transducer and activator of transcription 3)
- Igf1r (insulin-like growth factor I receptor)
- Aoc3 (amine oxidase, copper containing 3)
- Bmp4 (bone morphogenetic protein 4)
- C2 (complement C2)
- Cfh (complement component factor h)
- Ptch1 (patched 1)
- Sod1 (superoxide dismutase 1, soluble)
- Tek (TEK receptor tyrosine kinase)
- Tlr2 (toll-like receptor 2)
- Tnf (tumor necrosis factor)
- Agt (angiotensinogen)
- Adipoq (adiponectin, C1Q and collagen domain containing)
- Pparg (peroxisome proliferator activated receptor gamma)
- Mtor (mechanistic target of rapamycin kinase)
- Loxl1 (lysyl oxidase-like 1)
- Lrp1 (low density lipoprotein receptor-related protein 1)
- Flt1 (FMS-like tyrosine kinase 1)
- Ccr2 (C-C motif chemokine receptor 2)
- Ctcf (CCCTC-binding factor)
- Icam1 (intercellular adhesion molecule 1)
- Tymp (thymidine phosphorylase)
- Ccl2 (C-C motif chemokine ligand 2)
- Smo (smoothened, frizzled class receptor)
- Hif1a (hypoxia inducible factor 1, alpha subunit)
- Fas (Fas cell surface death receptor)
- Vegfa (vascular endothelial growth factor A)
- Hgf (hepatocyte growth factor)
